diacylglycerol binding
Homo sapiens, Harmonizome dataset GO Molecular Function Annotations 2015

Interacting selectively and non-covalently with diacylglycerol, a diester of glycerol and two fatty acids. (Gene Ontology, GO_0019992)

Link: http://amigo.geneontology.org/amigo/term/GO:0019992
Set type: molecular function

Genes (10):
CDIPT, CHPT1, DGKD, RAPGEF2, RASGRP2, RASGRP3, RASGRP4, UNC13A, UNC13B, UNC13C
